AVL9
Homo sapiens, miEAA, NPInter precursor

microRNAs (5):
- hsa-mir-181d
- hsa-mir-411
- hsa-mir-24-1
- hsa-mir-181c
- hsa-mir-30c-1
